# abnormal renal tubule epithelium morphology

Organism: Mus musculus (genes given as human orthologs)
Source: Harmonizome dataset MPO Gene-Phenotype Associations
Set type: phenotype
Association: gene-phenotype associations from phenotyping studies of knockout mice
Measurement: association by various assays depending on phenotype

any structural anomaly of the cellular avascular layer of the renal tubule luminar surfaces (Mammalian Phenotype Ontology, MP_0009640)

Genes (36):
ALMS1, ANO1, AQP11, ARHGDIA, B9D1, BBS4, BCL2, BDKRB2, DACT3, DCN, DDR1, G6PC1, GCNT2, GLIS3, GSTZ1, IFT88, INPP5E, LAMB2, LIN7C, MAN2B1, MKS1, NAGLU, NFAT5, NOS3, NPHP3,
NPHS2, PKHD1, PRDX6, RRM2B, SLC4A4, TGFB2, TLR4, TMEM67, TRPV5, WWTR1, XDH

Link: http://www.informatics.jax.org/searches/Phat.cgi?id=MP:0009640
